gga-miR-33-2-5p
Gallus gallus, miRDB v6.0

Method: targets predicted by MirTarget, scored from 50 to 100; a score above 80 is most likely real

Predicted targets, score 80 to 90 (67):
FAM107B RAB8A NAT8L CEMIP METTL9 VPS50 TNFAIP3 LPP SH3BP2 RORA CACNA1C PHF12 GSTCD MFSD4B SEMA3A SCN8A OVALY OSBP2 SV2C DESI2 RSPRY1 TOMM34 CABIN1 PPEF2 TDRD15
SRPK2 SVIL ASIC5 KCNB2 RPS6KA6 PSMC3IP CNTN5 GLCCI1 DDX3X TRABD2B MYRFL HIPK2 PDLIM5 CPT1A TEAD1 ABHD2 CLTA SREK1 RIT1 SKI ALDH7A1 RASSF8 FGFRL1 ATP6V1B2 CLUH
SGK3 FRRS1L PAK6 SEMA5B MARCHF3 TRAPPC8 PRKCE KLHL28 ARHGAP45 HPS3 SLC1A3 UBE2V2 EEF1A1 KDELC2 TOM1L1 LLPH WDFY3

Predicted targets, score 90 to 100 (28):
NOL8, ATP11C, NPC1, CERK, SLC25A25, ICK, YWHAH, NCOA3, ADD3, B3GALT2, PIM3, MAPK8, RIC1, VSTM2A, LRRC7, CDR2L, ARID5B, TLCD4, ITGA4, CROT, CHMP2B, KLHL34, EGFR, PIM1, KLF4,
HS1BP3, ZC3H12C, LUC7L3

Transcript models since retired from RefSeq, score 80 or more (86):
- XM_015286473
- XM_015293738
- XM_015280783
- XM_015286547
- XM_015286607
- XM_015282171
- XM_015288121
- XM_015291435
- XM_015285341
- XM_015291436
- XM_015285788
- XM_003641695
- XM_015286652
- XM_015278889
- XM_015286498
- XM_015280140
- XM_015278888
- XM_015291440
- XM_015293739
- XM_414478
- XM_423762
- XM_015286657
- XM_015299234
- XM_015286584
- XM_015279477
- XM_015279485
- XM_015285785
- XM_004941208
- XM_015286598
- XM_015286441
- XM_004936887
- XM_015289467
- XM_015291092
- XM_015293979
- XM_015278514
- XM_015278196
- XM_001234280
- XM_015292038
- XM_015278513
- XM_015285343
- XM_015286507
- XM_015276569
- XM_015276310
- XM_015291090
- XM_015286643
- XM_015278515
- XM_417506
- XM_015279875
- XM_015278887
- XM_015279889
- XM_015276304
- XM_015281394
- XM_015286485
- XM_015286581
- XM_004937848
- XM_015290629
- XM_015291089
- XM_004937339
- XM_015286510
- XM_015291438
- NM_001030913
- XM_015291091
- XM_004937516
- XM_015300258
- XM_015275753
- XM_015288128
- XM_015285789
- XM_015286795
- XM_015286464
- XM_015285786
- XM_004936892
- XM_015292337
- XM_015277866
- XM_015286633
- XM_015286578
- XM_015282922
- XM_015288439
- XM_015292336
- XM_015291439
- XM_015276420
- XM_004944058
- XM_015285787
- XM_003642990
- XM_015300259
- XM_015286558
- XM_015291093
